Organism: Homo sapiens
Source: DisGeNET, curated associations
Class: Neoplastic Process; Experimental Model of Disease

Associated genes (7):
- CALR (calreticulin): score 0.31; CTD; 1 papers
- BRAF (B-Raf proto-oncogene, serine/threonine kinase): score 0.30; CTD; 2 papers
- IFNB1 (interferon beta 1): score 0.30; CTD; 1 papers
- PTEN (phosphatase and tensin homolog): score 0.30; CTD; 1 papers
- PXN (paxillin): score 0.30; CTD; 1 papers
- KDM1A (lysine demethylase 1A): score 0.30; CTD; 1 papers
- KDM4C (lysine demethylase 4C): score 0.30; CTD; 1 papers

Disease: Melanoma, B16
UMLS: C0004565
